Organism: Mus musculus
Source: Mouse Genome Informatics, Mammalian Phenotype annotations of single-gene genotypes

Genes whose perturbation gives this phenotype (1):
- Enpp1 (ectonucleotide pyrophosphatase/phosphodiesterase 1): Enpp1<ttw-Ham>/Enpp1<ttw-Ham> PMID:24770645

Further genes annotated to more specific terms (8):
Ids, Zeb1, Bmpr1b, Gsc, Atp11a, Col2a1, Tnf, Tcf7l2

Phenotype: abnormal forelimb joint morphology
any structural anomaly of any limb joint that is part of a forelimb
Identifier: MP:0030807
Parent terms: is a abnormal forelimb morphology; is a abnormal limb joint morphology
Child terms with annotated genes: abnormal elbow joint morphology (6); abnormal hand joint morphology (3); abnormal shoulder joint morphology (1)
